Organism: Mus musculus
Source: miEAA, miRWalk GO mature

microRNAs (5):
- mmu-miR-15a-5p
- mmu-miR-17-5p
- mmu-miR-19b-3p
- mmu-miR-301b-3p
- mmu-miR-324-3p

microRNA set: GO0001885 endothelial cell development
